Disease: B-lymphoblastic leukemia/lymphoma
Species: Drosophila melanogaster
Database: Alliance of Genome Resources disease annotations
Description: A B-cell acute lymphoblastic leukemia that is characterized by the presence of too many B-cell lymphoblasts in the blood and bone marrow.
Identifier: DOID:0080630
Synonyms: acute pre-B-cell leukemia; B-ALL; B-cell leukemia; B-cell leukemias; B-cell lymphocytic leukemia; B-cell lymphocytic leukemias
Parent terms: is a B-cell acute lymphoblastic leukemia; is a B-cell lymphoma
Evidence codes: IEA electronic annotation

Associated genes (43):
- Nop60B (Nucleolar protein at 60B): marker via orthology, IEA based on DKC1 (Hsa)
- Cph (Chronophage): implicated via orthology, IEA based on BCL11A (Hsa)
- Tg (Transglutaminase): marker via orthology, IEA based on F13A1 (Hsa)
- Cyp6w1 (Cytochrome P450 6w1): implicated via orthology, IEA based on CYP3A5 (Hsa)
- Cyp9b1 (Cytochrome P450 9b1): implicated via orthology, IEA based on CYP3A5 (Hsa)
- CG9436 (uncharacterized protein): implicated via orthology, IEA based on AKR1C3 (Hsa)
- Cyp6a17 (Cytochrome P450 6a17): implicated via orthology, IEA based on CYP3A5 (Hsa)
- Cyp6a19 (Cytochrome P450 6a19): implicated via orthology, IEA based on CYP3A5 (Hsa)
- CG10283 (uncharacterized protein): implicated via orthology, IEA based on CCDC50 (Hsa)
- Cyp6a8 (Cytochrome P450 6a8): implicated via orthology, IEA based on CYP3A5 (Hsa)
- Galphas (G protein alpha subunit s): implicated via orthology, IEA based on GNAS (Hsa)
- Pvr (PDGF- and VEGF-receptor related): marker via orthology, IEA based on FLT3 (Hsa)
- Cyp6d4 (Cytochrome P450 6d4): implicated via orthology, IEA based on CYP3A5 (Hsa)
- Cyp9h1 (Cytochrome P450 9h1): implicated via orthology, IEA based on CYP3A5 (Hsa)
- Btk (Bruton tyrosine kinase): implicated via orthology, IEA based on BTK (Hsa)
- Cyp6g1 (Cytochrome P450 6g1): implicated via orthology, IEA based on CYP3A5 (Hsa)
- Cyp6a9 (Cytochrome P450 6a9): implicated via orthology, IEA based on CYP3A5 (Hsa)
- Cyp6g2 (Cytochrome P450 6g2): implicated via orthology, IEA based on CYP3A5 (Hsa)
- Cyp6a14 (Cytochrome P450 6a14): implicated via orthology, IEA based on CYP3A5 (Hsa)
- Abl (Abl tyrosine kinase): implicated via orthology, IEA based on ABL1 (Hsa)
- Stat92E (Signal-transducer and activator of transcription protein at 92E): marker via orthology, IEA based on STAT5A (Hsa)
- knk (knickkopf): marker via orthology, IEA based on THBD (Hsa)
- CG10863 (uncharacterized protein): implicated via orthology, IEA based on AKR1C3 (Hsa)
- CG34355 (uncharacterized protein): marker via orthology, IEA based on THBD (Hsa)
- Cbl (Cbl proto-oncogene): marker via orthology, IEA based on CBL (Hsa) | implicated via orthology, IEA based on CBL (Hsa)
- Cyp9f2 (Cytochrome P450 9f2): implicated via orthology, IEA based on CYP3A5 (Hsa)
- Cyp6a16 (Cytochrome P450 6a16): implicated via orthology, IEA based on CYP3A5 (Hsa)
- Cyp6a20 (Cytochrome P450 6a20): implicated via orthology, IEA based on CYP3A5 (Hsa)
- ARY (Aldo-keto reductase on Y): implicated via orthology, IEA based on AKR1C3 (Hsa)
- Myb (Myb oncogene-like): marker via orthology, IEA based on MYB (Hsa)
- Xpd (Xeroderma pigmentosum D): implicated via orthology, IEA based on ERCC2 (Hsa)
- Cyp6v1 (Cytochrome P450 6v1): implicated via orthology, IEA based on CYP3A5 (Hsa)
- Cyp6a13 (Cytochrome P450 6a13): implicated via orthology, IEA based on CYP3A5 (Hsa)
- Cyp9b2 (Cytochrome P450 9b2): implicated via orthology, IEA based on CYP3A5 (Hsa)
- Cyp6a18 (Cytochrome P450 6a18): implicated via orthology, IEA based on CYP3A5 (Hsa)
- tbrd-1 (testis-specifically expressed bromodomain containing protein-1): implicated via orthology, IEA based on BRD2 (Hsa)
- Cyp9c1 (Cytochrome P450 9c1): implicated via orthology, IEA based on CYP3A5 (Hsa)
- XRCC1 (XRCC1): implicated via orthology, IEA based on XRCC1 (Hsa)
- p53 (p53): implicated via orthology, IEA based on TP53 (Hsa)
- Cyp6a23 (Cytochrome P450 6a23): implicated via orthology, IEA based on CYP3A5 (Hsa)
- Cyp6d2 (Cytochrome P450 6d2): implicated via orthology, IEA based on CYP3A5 (Hsa)
- Cyp9f3 (Cytochrome P450 9f3): implicated via orthology, IEA based on CYP3A5 (Hsa)
- fs(1)h (female sterile (1) homeotic): implicated via orthology, IEA based on BRD2 (Hsa)
